State Transition iModulon
Synechococcus elongatus PCC 7942, iModulonDB, dataset elprecise300

Category: uncharacterized
Method: independent component analysis of an RNA expression compendium
Expression variance explained: 3.45%

Member genes:
- Synpcc7942_0096
- Synpcc7942_0122
- Synpcc7942_0193
- Synpcc7942_0215
- Synpcc7942_0236
- Synpcc7942_0267
- Synpcc7942_0415
- Synpcc7942_0433
- Synpcc7942_0708
- Synpcc7942_0768
- Synpcc7942_0781
- Synpcc7942_0829
- Synpcc7942_1099
- Synpcc7942_1225
- Synpcc7942_1352
- Synpcc7942_1510
- Synpcc7942_1776
- Synpcc7942_1799
- Synpcc7942_1838
- Synpcc7942_1946
- Synpcc7942_1987
- Synpcc7942_2151
- Synpcc7942_2152
- Synpcc7942_2352
- Synpcc7942_2353
- Synpcc7942_2500
- Synpcc7942_2502
- Synpcc7942_2503
- Synpcc7942_2504
- Synpcc7942_2602
- Synpcc7942_B2635
